Organism: Arabidopsis thaliana
Source: AGRIS AtRegNet

Confirmed direct targets, PMID 25533953 (5):
4CL1 C4H CCoAOMT1 HCT IRX1

Transcription factor: MYB85 (AT4G22680)
